Organism: Homo sapiens
Source: Comparative Toxicogenomics Database

Marker or mechanism genes (8):
- DBH (dopamine beta-hydroxylase): PMID 10673769, 12555232, 17157269
- DNAH8 (dynein axonemal heavy chain 8): PMID 18438686
- TYK2 (tyrosine kinase 2): PMID 18438686
- HSD3B2 (hydroxy-delta-5-steroid dehydrogenase, 3 beta- and steroid delta-isomerase 2): PMID 22356824
- AKR1C4 (aldo-keto reductase family 1 member C4): PMID 22356824
- SLC6A3 (solute carrier family 6 member 3): PMID 8825631
- ICE2 (interactor of little elongation complex ELL subunit 2): PMID 18438686
- MANEA (mannosidase endo-alpha): PMID 18438686

Disease: Paranoid Disorders
Identifier: MESH:D010259
